microRNA set: GO0033017 sarcoplasmic reticulum membrane
Species: Mus musculus
Database: miEAA, miRWalk GO mature

microRNAs (8):
mmu-miR-149-5p, mmu-miR-17-5p, mmu-miR-181a-5p, mmu-miR-19b-3p, mmu-miR-24-3p, mmu-miR-26a-5p, mmu-miR-301b-3p, mmu-miR-425-5p
